# NKX2.5-related congenital, conduction and myopathic heart disease

Organism: Homo sapiens
Source: GenCC gene-disease validity submissions

Genes (1):
- NKX2-5 (NK2 homeobox 5): definitive (autosomal dominant, ClinGen) PMID:7628699 PMID:9651244; strong (autosomal dominant, PanelApp Australia) PMID:25503402 PMID:25742962

Identifier: MONDO:0800441
